GO term: putrescine biosynthetic process
Species: Gallus gallus
Database: Gene Ontology annotations
Description: The chemical reactions and pathways resulting in the formation of putrescine, 1,4-diaminobutane; putrescine can be synthesized from arginine or ornithine and is the metabolic precursor of spermidine and spermine.
Identifier: GO:0009446
Synonyms: putrescine anabolism; putrescine biosynthesis; putrescine formation; putrescine synthesis
Parent terms: is a polyamine biosynthetic process; is a putrescine metabolic process
Aspect: biological process
Evidence codes: IBA biological aspect of ancestor; IEA electronic annotation

Genes annotated directly (3):
- AZIN1 (antizyme inhibitor 1): involved in, IBA
- ODC (ornithine decarboxylase): involved in, IBA; IEA
- PAOX (polyamine oxidase): involved in, IEA
